GOBP_NEGATIVE_REGULATION_OF_NUCLEAR_RECEPTOR_MEDIATED_GLUCOCORTICOID_SIGNALING_PATHWAY
Homo sapiens, MSigDB 2026.2.Hs, GO biological process

negative regulation of nuclear receptor-mediated glucocorticoid signaling pathway

Exact source: GO:2000323

Members (6):
- CRY2 (cryptochrome circadian regulator 2)
- PER1 (period circadian regulator 1)
- CLOCK (clock circadian regulator)
- PHB1 (prohibitin 1)
- CRY1 (cryptochrome circadian regulator 1)
- BMAL1 (basic helix-loop-helix ARNT like 1)
